Set: MP_IMPAIRED_GLUCONEOGENESIS
Species: Mus musculus
Database: MSigDB 2026.2.Mm, Mammalian Phenotype Ontology
Description: reduction in the rate of formation of glucose from noncarbohydrate precursors, such as pyruvate, amino acids and glycerol
Exact source: MP:0030973

Members (8):
Or10p1, C1qtnf5, Pik3cb, Agpat1, Atf4, Bmal1, Clock, Crtc2
